Freckled genitalia
Homo sapiens, Human Phenotype Ontology gene annotations

One or more brown punctate macules on the skin of the genitalia.

Identifier: HP:0030257
Synonyms: Genitalia, ephelides
Parent terms: is a Abnormal genital pigmentation

Genes with this phenotype in their diseases (2):
- BMPR1A (bone morphogenetic protein receptor type 1A): Juvenile polyposis of infancy (ORPHA:79076, occasional)
- PTEN (phosphatase and tensin homolog): Juvenile polyposis of infancy (ORPHA:79076, occasional)
